GO term: short-chain carboxylesterase activity
Species: Canis lupus familiaris
Database: Gene Ontology annotations
Description: Catalysis of the reaction: a carboxylic ester + H2O = an alcohol + a carboxylic anion, where the carboxylic chain has 8 or fewer carbon atoms.
Identifier: GO:0034338
Parent terms: is a carboxylic ester hydrolase activity
Child terms with annotated genes: acetylesterase activity (5)
Aspect: molecular function
Evidence codes: IBA biological aspect of ancestor; IEA electronic annotation

Genes annotated directly (4):
- ABHD1 (abhydrolase domain containing 1): enables, IEA
- ABHD15 (abhydrolase domain containing 15): enables, IBA; IEA
- ABHD3 (abhydrolase domain containing 3, phospholipase): enables, IEA
- ABHD2 (abhydrolase domain containing 2, acylglycerol lipase): enables, IEA

Further genes annotated to more specific terms (2):
AADAC SIAE
